# GO0021904 dorsal ventral neural tube patterning

Organism: Mus musculus
Source: miEAA, miRWalk GO mature

microRNAs (19):
mmu-miR-106b-5p, mmu-miR-124-3p, mmu-miR-125b-5p, mmu-miR-15a-5p, mmu-miR-16-5p, mmu-miR-17-5p, mmu-miR-181a-5p, mmu-miR-190a-5p, mmu-miR-1a-3p, mmu-miR-206-3p, mmu-miR-20a-5p, mmu-miR-26a-5p, mmu-miR-324-5p, mmu-miR-326-3p, mmu-miR-425-5p, mmu-miR-466h-5p, mmu-miR-486a-5p, mmu-miR-758-3p, mmu-miR-9-5p
